Set: MP:0011453 abnormal glomerular capillary endothelium morphology
Species: Mus musculus
Database: Enrichr library MGI Mammalian Phenotype 2017
Set type: genes associated with a phenotype

Genes (12):
Arhgdia, Crim1, Fas, Fbln1, Gdnf, Lama5, Lmx1b, Nos3, Notch2, Nphs2, Rrm2b, Vegfa
